Organism: Homo sapiens
Source: Enrichr library Rummagene signatures
Set type: gene sets mined from supplementary tables of open-access papers
Resource: https://rummagene.com/

Labelled down (68):
ABCA3 ANKRD13A ARHGAP24 ARHGAP31 ARL6 ASTN1 ATF6B BCL2A1 BIRC3 CAMK2N1 CCDC9B CD274 CD34 CELF2 CPED1 CSF3 CXCL16 ELOVL7 FABP4 FAM167A FEZ1 FGF12 FGF5 FILIP1L FOXP1
FOXQ1 H3C13 H3C14 H3C15 HOPX IGFBP1 IL13RA2 INSYN2B IRX4 ITGB3 KALRN KIRREL3 KLF2 LAMB3 LPL MMP1 MYB NIPAL4 NRXN2 PIK3CG PLCXD2 PPP2R2C PRKG1 PRRG4 RAB39B
RFX8 ROBO4 S1PR1 SACK1B SEPTIN3 SHANK1 SLC12A7 SLIT2 SMTN SMURF2 SRGN SVEP1 SYT9 TBC1D2 TMEM255B XDH XYLT1 ZNF185

Gene list: PMC7726447-mmc2.xlsx-DESeq2 Empty Vs Sh Down-2 Down Regulated Genes 73
Study: PMC7726447
